# SUMO-specific endopeptidase activity

Organism: Arabidopsis thaliana
Source: Gene Ontology annotations
Aspect: molecular function
Evidence codes: IBA biological aspect of ancestor; IDA direct assay; ISS sequence or structural similarity

Catalysis of the hydrolysis of peptide bonds between an alpha-carboxyl group and an alpha-amino group within the small conjugating protein SUMO.

Genes annotated directly (6):
- AT1G09730 (Cysteine proteinases superfamily protein): enables, IDA PMID:27925396; IDA PMID:29066667; IBA; ISS PMID:16920872
- AT3G48480 (Cysteine proteinases superfamily protein): enables, IBA
- AT4G33620 (Cysteine proteinases superfamily protein): enables, IBA; ISS PMID:16920872
- ESD4 (Cysteine proteinases superfamily protein): enables, IDA PMID:14507998; IDA PMID:16920872
- OTS2 (Cysteine proteinases superfamily protein): enables, IDA PMID:16920872; IBA
- ULP1D (UB-like protease 1D): enables, IDA PMID:16920872; IBA

Identifier: GO:0070139
Parent terms: is a ubiquitin-like protein-specific endopeptidase activity
